# protein localization to ciliary inversin compartment

Organism: Macaca mulatta
Source: Gene Ontology annotations
Aspect: biological process
Evidence codes: IBA biological aspect of ancestor

A process in which a protein is transported to, or maintained in, a location within a ciliary inversin compartment.

Genes annotated directly (1):
- INVS (inversin): involved in, IBA

Identifier: GO:1904108
Synonyms: protein localisation in ciliary inversin compartment; protein localisation to ciliary inversin compartment; protein localization in ciliary inversin compartment
Parent terms: is a protein localization to cilium
